Curated Gene Ontology annotations of one organism
Evidence codes: ISS sequence or structural similarity

L-tryptophan 2,3-dioxygenase activity (molecular function, GO:0004833)
- kynA (Tryptophan 2,3-dioxygenase): enables, ISS

arylformamidase activity (molecular function, GO:0004061)
- kynB (Kynurenine formamidase): enables, ISS

glycerol kinase activity (molecular function, GO:0004370)
- glpK (Glycerol kinase): enables, ISS

heme binding (molecular function, GO:0020037)
- kynA: enables, ISS

protein homodimerization activity (molecular function, GO:0042803)
- hemF (Oxygen-dependent coproporphyrinogen-III oxidase): enables, ISS

transaldolase activity (molecular function, GO:0004801)
- tal (Transaldolase): enables, ISS

L-tryptophan catabolic process (biological process, GO:0006569)
- kynB: involved in, ISS

glycerol metabolic process (biological process, GO:0006071)
- glpK: involved in, ISS

Organism: Polaromonas naphthalenivorans CJ2
